septic arthritis
Xenopus tropicalis, Alliance of Genome Resources disease annotations

An arthritis that involves infection by a pathogen located in joint.

Identifier: DOID:813
Synonyms: Bacterial Arthritis; infectious arthritis; Suppurative Arthritis; viral arthritis
Parent terms: is a arthritis
Child terms with annotated genes: PAPA syndrome (1); reactive arthritis (7)
Evidence codes: IEA electronic annotation

Associated genes (2):
- ccl4 (C-C motif chemokine ligand 4): marker via orthology, IEA based on CCL4 (Hsa)
- LOC105946710 (C-C motif chemokine 4 homolog): marker via orthology, IEA based on CCL4 (Hsa)

Further genes annotated to more specific terms (8):
cyp1a1, LOC116406716, mhc1-uaa, mhc1-uca, pstpip1, sod2, tap1, tap2
